nsun2
Homo sapiens, Harmonizome dataset GeneRIF Biological Term Annotations

NOP2/Sun RNA methyltransferase family, member 2. This gene encodes a methyltransferase that catalyzes the methylation of cytosine to 5-methylcytosine (m5C) at position 34 of intron-containing tRNA(Leu)(CAA) precursors. This modification is necessary to stabilize the anticodon-codon pairing and correctly translate the mRNA. Alternatively spliced transcript variants encoding different isoforms have been noted for this gene.[provided by RefSeq, Mar 2011] (NCBI Entrez Gene Database, 54888)

Set type: biological term
Association: gene-biological term associations from literature-supported statements describing functions of genes
Measurement: association by literature curation

Genes (3):
AURKB CDKN2A NSUN2
